# nucleoside triphosphate adenylate kinase activity

Organism: Gallus gallus
Source: Gene Ontology annotations
Aspect: molecular function
Evidence codes: IBA biological aspect of ancestor; IEA electronic annotation

Catalysis of the reaction: nucleoside triphosphate + AMP = nucleoside diphosphate + ADP.

Genes annotated directly (2):
- AK3 (adenylate kinase 3): enables, IEA; IBA
- AK4 (adenylate kinase 4): enables, IEA

Identifier: GO:0046899
Synonyms: nucleoside triphosphate-adenosine monophosphate transphosphorylase activity; nucleoside-triphosphate-adenylate kinase activity
Parent terms: is a phosphotransferase activity, phosphate group as acceptor; is a nucleobase-containing compound kinase activity
